# tetrahydrofolate biosynthetic process

Organism: Pseudomonas aeruginosa PAO1
Source: Gene Ontology annotations
Aspect: biological process
Evidence codes: IBA biological aspect of ancestor; IEA electronic annotation; ISS sequence or structural similarity

The chemical reactions and pathways resulting in the formation of tetrahydrofolate, 5,6,7,8-tetrahydrofolic acid, a folate derivative bearing additional hydrogens on the pterin group.

Genes annotated directly (4):
- trpG (anthranilate synthase component II): involved in, IBA
- thrH (phosphoserine phosphatase): involved in, ISS PMID:16605270
- folP (dihydropteroate synthase): involved in, IBA; IEA
- folA (dihydrofolate reductase): involved in, IEA; IBA

Genes annotated directly: involved in, IEA (7):
- folB (dihydroneopterin aldolase)
- folC (folylpolyglutamate synthetase)
- folE1 (GTP cyclohydrolase I)
- folE2 (GTP cyclohydrolase I)
- folK (2-amino-4-hydroxy-6-hydroxymethyldihydropteridine pyrophosphokinase)
- PA0583 (hypothetical protein)
- PA5539 (GTP cyclohydrolase)

Further genes annotated to more specific terms (6):
folD, glyA1, glyA2, glyA3, metF, PA5228

Identifier: GO:0046654
Synonyms: tetrahydrofolate anabolism; tetrahydrofolate biosynthesis; tetrahydrofolate formation; tetrahydrofolate synthesis
Parent terms: is a folic acid-containing compound biosynthetic process; is a tetrahydrofolate metabolic process
Child terms with annotated genes: tetrahydrofolate interconversion (6)
